Organism: Macaca mulatta
Source: Gene Ontology annotations
Aspect: biological process
Evidence codes: IEA electronic annotation

Genes annotated directly (2):
- CFLAR (CASP8 and FADD like apoptosis regulator): involved in, IEA
- PLEC (plectin): involved in, IEA

Further genes annotated to more specific terms (4):
- ACTA1 (actin alpha 1, skeletal muscle)
- LMOD3 (leiomodin 3)
- PROX1 (prospero homeobox 1)
- TTN (titin)

GO term: skeletal myofibril assembly
The process whose specific outcome is the progression of the skeletal myofibril over time, from its formation to the mature structure. A skeletal myofibril is a myofibril specific to skeletal muscle cells.
Identifier: GO:0014866
Parent terms: is a myofibril assembly
Child terms with annotated genes: skeletal muscle thin filament assembly (4); skeletal muscle myosin thick filament assembly (1)
